# ocular hypertension

Organism: Danio rerio
Source: Alliance of Genome Resources disease annotations
Evidence codes: IEA electronic annotation

An eye disease that is characterized by elevated intraocular pressure in the absence of optic nerve damage or visual field loss.

Associated genes (25):
- acsm3 (acyl-CoA synthetase medium chain family member 3): marker via orthology, IEA based on Acsm3 (Rno)
- apoa1a (apolipoprotein A1a): marker via orthology, IEA based on Apoa1 (Rno)
- apoa1b (apolipoprotein A1b): marker via orthology, IEA based on Apoa1 (Rno)
- bcl2l1 (BCL2 like 1): marker via orthology, IEA based on Bcl2l1 (Rno)
- c1qb (complement C1q B chain): marker via orthology, IEA based on C1QB (Hsa), C1qb (Rno)
- c3a.1 (complement C3a, tandem duplicate 1): marker via orthology, IEA based on C3 (Hsa), C3 (Rno)
- c3a.2 (complement C3a, tandem duplicate 2): marker via orthology, IEA based on C3 (Hsa), C3 (Rno)
- c3a.3 (complement C3a, tandem duplicate 3): marker via orthology, IEA based on C3 (Hsa)
- c3a.4 (complement C3a, tandem duplicate 4): marker via orthology, IEA based on C3 (Hsa), C3 (Rno)
- c3a.6 (complement C3a, tandem duplicate 6): marker via orthology, IEA based on C3 (Hsa)
- c3b.1 (complement C3b, tandem duplicate 1): marker via orthology, IEA based on C3 (Hsa)
- c3b.2 (complement C3b, tandem duplicate 2): marker via orthology, IEA based on C3 (Hsa)
- cdkn1a (cyclin dependent kinase inhibitor 1A): implicated via orthology, IEA based on CDKN1A (Hsa)
- cryaa (crystallin, alpha A): marker via orthology, IEA based on Cryaa (Rno)
- cryba1a (crystallin, beta A1a): marker via orthology, IEA based on Cryba1 (Rno)
- fas (Fas cell surface death receptor): marker via orthology, IEA based on Fas (Rno)
- mmp2 (matrix metallopeptidase 2): marker via orthology, IEA based on Mmp2 (Rno)
- mmp9 (matrix metallopeptidase 9): marker via orthology, IEA based on Mmp9 (Rno)
- myoc (myocilin): implicated via orthology, IEA based on MYOC (Hsa) | marker via orthology, IEA based on Myoc (Rno)
- opa1 (OPA1 mitochondrial dynamin like GTPase): marker via orthology, IEA based on Opa1 (Rno)
- shha (sonic hedgehog signaling molecule a): marker via orthology, IEA based on Shh (Rno)
- shhb (sonic hedgehog signaling molecule b): marker via orthology, IEA based on Shh (Rno)
- sod1 (superoxide dismutase 1, soluble): marker via orthology, IEA based on Sod1 (Rno)
- tpi1a (triosephosphate isomerase 1a): marker via orthology, IEA based on Tpi1 (Rno)
- tpi1b (triosephosphate isomerase 1b): marker via orthology, IEA based on Tpi1 (Rno)

Further genes annotated to more specific terms (159):
acvr1l adipoqa adipoqb adrb1 adrb2a adrb2b afap1 ago2 anapc2 anxa3a anxa3b apcs apoa4a apoa4b.1 apoa4b.2 apoa4b.3 apoea apoeb asb10 bada badb baxa bcl2a bdnf becn1
cat cav1 cav2 ccnd2a ccnd2b ccr11.1 ccr2 cdk7 cdkn1bb cdkn2 cfh cfhl1 cfhl2 clu col18a1a col18a1b col6a3 crp3 crp4 crp5 crp6 crp7 cyp1b1 edn1 eef2a.1
eef2a.2 eef2b eef2l2 efemp1 elna elnb epoa epob epor esr2a esr2b fbn1 foxc1a foxc1b foxd3 gem glula glulb gmds gpnmb gstm.1 gstm.2 gstt1a gstt1b gucy1a1
hbl1 hbl2 hbl4 hdac1 hephl1b hgfa hgfb hnf4a hspd1 id1 il10 il6 jun lamb2 lgr4 lingo1a lingo1b loxl1 lrp2a lyst m17 map1lc3a mbl2 meis2a meis2b
mettl23 mhc2d8.45b1 mhc2dab mhc2dbb mhc2dcb mhc2dgb mthfr muc5d myrf ngfa ngfb ngfrb ntrk2a ogg1 opcml optn pax6a pax6b pbx1a pbx1b pitx2 pon1 prss56 ptgs1 ptpn11a
ptpn11b rftn1a sbf2 selenbp1 serpine1 sh3pxd2b slc1a1 slc1a3a slc1a3b slc4a4a slc4a4b sncga sncgb sod2 sqstm1 stra6 tap1 tbk1 tek tfap2b thbs1a thbs1b tlr4ba tnfa tnfb
tp53 txna txnb txnipa tyr vegfaa vegfab wdr36 zgc:153993

Identifier: DOID:9282
Synonyms: ocular hypertensions; Suspect Glaucoma; suspect glaucomas
Parent terms: is a eye disease
Child terms with annotated genes: glaucoma (165)
